condensin complex
Danio rerio, Gene Ontology annotations

A multisubunit protein complex that plays a central role in chromosome condensation in meiosis and mitosis.

Identifier: GO:0000796
Parent terms: is a protein-containing complex; part of chromosome
Aspect: cellular component
Evidence codes: IBA biological aspect of ancestor; IEA electronic annotation; ISS sequence or structural similarity

Genes annotated directly (2):
- ncapg (non-SMC condensin I complex, subunit G): part of, IEA; IBA; ISS PMID:19586528
- smc2 (structural maintenance of chromosomes 2): part of, IBA; IEA

Genes annotated directly: part of, IBA (4):
- ncapd2 (non-SMC condensin I complex, subunit D2)
- ncapg2 (non-SMC condensin II complex, subunit G2)
- ncaph2 (non-SMC condensin II complex, subunit H2)
- smc4 (structural maintenance of chromosomes 4)
